Set: impdh2
Species: Homo sapiens
Database: Harmonizome dataset GeneRIF Biological Term Annotations
Description: IMP (inosine 5'-monophosphate) dehydrogenase 2. This gene encodes the rate-limiting enzyme in the de novo guanine nucleotide biosynthesis. It is thus involved in maintaining cellular guanine deoxy- and ribonucleotide pools needed for DNA and RNA synthesis. The encoded protein catalyzes the NAD-dependent oxidation of inosine-5'-monophosphate into xanthine-5'-monophosphate, which is then converted into guanosine-5'-monophosphate. This gene is up-regulated in some neoplasms, suggesting it may play a role in malignant transformation. [provided by RefSeq, Jul 2008] (NCBI Entrez Gene Database, 3615)
Set type: biological term
Association: gene-biological term associations from literature-supported statements describing functions of genes
Measurement: association by literature curation

Genes (6):
ABCC2, IMPDH2, CTPS1, TYMS, IMPDH1, PRPS2
